Gene list: rate
Species: Homo sapiens
Database: Harmonizome dataset GeneRIF Biological Term Annotations
Set type: biological term
Association: gene-biological term associations from literature-supported statements describing functions of genes
Measurement: association by literature curation

Genes (1011):
ALK, APEX1, RGS3, SERPINB5, ABCG2, MC4R, SCNN1A, CDK5R2, AKR1B1, F10, SLC12A3, F5, TJP1, ERBB2, GLS, STX5, EGFR, CD34, RBFOX2, STAT5B, NOS1, CALR, MX1, MC1R, MAPK8,
TAS2R3, EIF2AK2, SOD1, AHCY, MIR122, CANX, SERPINF1, SERPINB3, AKAP13, ITPA, APOL1, BLM, F11, FLT3, CAMK2B, CREB1, FGFR4, GAPDHS, COCH, MYCN, CEBPA, CHEK2, XPO1, EPHX1, NPPB,
TLE4, DKK1, IGF1, PAH, OGG1, STX8, CD274, DIABLO, CXCR1, PPP1R13L, FBN2, SPP1, BRAF, PON2, RPLP1, WNT9A, RUNX3, DDB2, DYSF, IFNL3, IL4R, ALB, LMNA, TNFSF12, SELP,
CEACAM5, TRPC1, POR, RPS19, COPS8, AQP5, DNM2, TGIF1, SOCS3, ABO, AMH, ABCB1, ADRB2, STMN1, LRRK2, TNFRSF1B, DRD4, TAS2R42, NDUFS4, NEFM, CREBBP, POLH, ACACA, HMGB1, P2RX7,
CD63, ATXN2, DYRK2, HCCAT5, PI4KA, PRDX3, TIMP2, GPR6, FUCA1, CETP, ACTR3, SPAST, BAALC, SULT1A1, RMRP, SHC1, CIDEC, MECP2, S100P, IDH2, CRYAA, BCO1, PTGS2, PMP22, PPARG,
IGFBP3, MLH1, CST3, CYP1A2, SPARC, LYRM1, HLA-A, LCP1, GJB2, SMARCB1, TGFBR2, NAMPT, EPOR, FLT4, SNX33, ADA, PADI2, CASP8, SLC6A8, YKT6, ATP5PO, CACNA1H, LRRC3B, CHEK1, GIP,
SLC22A3, CD151, IL1RN, ANGPT2, ABCG1, CAPRIN1, VSNL1, KCNH2, CYP3A4, TNNI3, LTA4H, MIR185, BMP2, EDN1, MUTYH, NME1, RAB5A, ZW10, MTOR, SOST, EDNRB, RELN, MCM4, UBE2C, RELB,
SHBG, CAMK2D, PROS1, LGALS3, FST, STAT5A, ZFHX3, SLC31A1, TH, PLA2G10, HIF1A, HNF1B, TP53BP2, FCGR2A, CYP2B6, BAP1, GSTP1, EP400, FURIN, SLC7A9, PRDX1, HPCAL1, TERF2, WDR18, CDX2,
MGP, CYP3A5, TFR2, CD1D, ID1, SYNJ2, ITGA2B, MYC, MIR196A2, ADH1C, PRKCE, FAT1, CD36, UMOD, AMPD1, AKAP10, FTL, CCL11, SIVA1, TEX10, S100A2, SPR, FCGR1A, PPIA, GPD2,
HSPB8, RALY, WASL, SLC4A7, PAX2, NQO1, COPS5, POU2F1, HDAC6, ACE, IL7, XIAP, RUNX1T1, CDH3, ADRB1, CD40, SUMO1, FUT3, MPPED2, NTRK2, ARC, DAZ1, MIR27A, JAK2, PLG,
F8A1, HPSE, VIM, H2AX, AKT1, BRCA1, SIRT1, MAN1A1, BRMS1, CXCR4, EEF1A1, EZR, CDK4, SLC6A9, AURKB, PRR13, TNFSF13B, ACHE, CRLS1, CYGB, CSNK1D, IL36A, CR1, FOLH1, OLR1,
CSF3R, GPX1, PLK1, EGF, STARD3, F8, FDX1, HEXB, S100A12, MUC4, KCNMA1, GNPTAB, AURKA, PTPN11, ADGRD1, CYP2D6, RPLP2, TRPV4, ARAP1, DNMT3A, BMP4, PTGDS, ABCB11, NPC1, MICB,
SHMT1, MIA, PGR, PROZ, FGF2, CFH, POLR2A, ANXA10, ACTR2, APTX, RAD51, UCP3, MMP3, GCG, SRC, RACK1, TNF, CYP4F2, NOS2, NFKB1, HEXA, CHIA, PTEN, CD14, GRB2,
KRAS, TCL1A, ACADM, GSTM1, STAT3, HFE, MARCKSL1, ABCC2, ADIPOQ, SLC47A1, IGF1R, GHRL, CPT1A, MAP2K1, FCGR2B, RELA, RNF212, JUP, ADAMTS5, FGF19, EIF4E, KMT2E, LRP1, SRD5A1, UGT1A7,
SERPINC1, LTC4S, LEPR, KLF10, SALL4, MS4A2, TERC, LGALS13, CDK11B, CYP11B2, CHRNA3, BMP7, MIR199A1, RECQL5, SLBP, BECN1, RAB1A, CTSB, ADM, FSHR, HCRT, INS, SPON1, WWOX, LCN2,
MAPK3, MAP2K2, RBFOX1, CYP2A6, SCN1A, AIFM1, SLC5A1, NHLRC1, SOD2, CAV1, CDKN1A, TP53, TOMM22, GLB1, PRM2, G6PC2, PTK2, SUOX, APP, ZBTB7A, AQP4, STAT1, CYBA, KIT, BCR,
CLDN18, SPINK1, SUPT6H, ADRA1A, CHD7, HSPA1A, KISS1, ATF4, HTR1A, CDK2, LPA, GUCY1B1, ITCH, COL4A5, SMN1, PALB2, PLAT, CDKN2A, SLC6A1, RGS4, TOP2A, SLC7A11, DPYD, CD59, MIF,
PHF19, LIPC, IL2, KLRC1, MYBBP1A, ABL1, S100A9, PER2, WSB1, CDKN1B, CCR2, MIR21, C9orf72, ANGPTL6, FAS, SPRY2, CD8A, PRKCI, GSTM2, MET, MMP2, IL6, TULP3, TFRC, LILRB1,
CFTR, NF1, ATP2A3, KRT10, PLCB1, MGMT, KAT2B, KL, P2RX4, MKNK1, COL9A3, CIITA, GNAS, PRKDC, PSMD4, SCN9A, MAML1, ERAP1, SHH, UNC5B, FEN1, BMPR2, TNFSF10, CSF2RA, CDKL5,
FBLN5, HNRNPA2B1, TGFB1, ABCC1, DIO2, TSC1, WT1, RAD21, ARRB2, PPP4C, IFNG, MTHFR, REG1A, BCL2L11, MUC16, SELENBP1, ATF3, CASR, MAGEC2, DAPK1, LIPG, HBA1, DCK, FOXQ1, SDHB,
MCL1, PPP2R2B, SLC30A8, HLA-DPB1, CCT5, CCL2, CEBPB, SGK3, SSB, CHIT1, PER1, NR4A2, ATR, NOTCH1, SCGB1D2, GDF9, TIMM8A, GRN, MT-ND1, CDH1, ABCB4, CYP2C19, MYOD1, ALDH1A1, CPAP,
CHRD, PML, EPHB2, CXCL10, HP, BACE1, TTPA, SLAMF1, HLA-E, CYP17A1, EGLN1, RALBP1, TLE1, PKD2, HOXA10, CDH2, BGLAP, FOS, PROC, F13A1, SLC14A1, FGF23, CORO1A, CAP1, MND1,
CTAG1B, CHGA, STUB1, CLN3, PFN1, IL18, LTBP4, BIRC5, KRT5, AKT2, NR3C2, EPO, GP6, JAK1, MLXIPL, GFAP, POU5F1, GRK5, ADIPOR2, RHOA, ERCC1, ESR2, KRT19, MICA, AVP,
NRAS, ARHGEF4, FABP2, ITGAL, CTAG2, EPM2A, GH1, ETV6, RB1, CDK14, BDNF, CYP19A1, VDR, RUNX2, NPY, FCGRT, BCL2, NEWENTRY, TYMS, CCL5, CDA, ACP1, ADAM17, PYY, LTA,
CRTAM, MFN2, NR3C1, EDNRA, CAMK2G, SCARB1, MEFV, NPY2R, PLXNB1, RAF1, SULF1, KLF8, CRY2, CYP1B1, FSCN1, CD40LG, IL36RN, STK11, GJA1, JAK3, NPM1, PDGFRA, CGB3, GNB3, BCHE,
KLK3, SMARCA2, ATXN1, ITGB3, TIMP4, MAPK14, MAPK1, ING2, UGT2B17, ADIPOR1, VEGFA, GAMT, APC, TKTL1, TXN, ACR, HGF, VWF, ATF5, F7, L1CAM, TSC2, CX3CR1, VMP1, MBL2,
MAPT, HES1, NEFL, FHIT, MDM2, APOA1, KISS1R, LCK, HAMP, NFE2L2, XRN1, AREG, SFRP1, CRY1, SCD, SLC2A4, DEFB1, DHFR, HRAS, PSMA3, KLRG1, NOS3, NGB, SMARCC1, RNF139,
GCK, CLU, PXDN, HYAL1, SLC22A2, ATM, SCN10A, TNFAIP3, SREBF2, CD24, MIR216A, DLC1, AGT, GNB1L, TBP, CCL3, COL1A1, SAA1, NAT1, ROCK1, YPEL3, YWHAZ, MIR34A, ADAMTS13, SLC2A1,
CSF2, CD99, NUP214, RET, TRPV6, DBH, TNFRSF11B, TACR1, CAPN3, DARS1, MPG, FCGR3A, ALDH2, SLC3A1, FDXR, F9, MUC2, SLC6A4, CD1B, SERPINE1, MB, UGT1A1, CHRM3, AFAP1L2, MSTN,
GLI1, HLA-B, IAPP, LMTK3, UCP2, RARB, IRS1, B2M, GATA1, DNMT1, F2RL1, APOA5, PTH, CXCL12, BIRC3, TUBA1A, BIRC7, KCNK9, DLG1, MSH2, SLC1A2, SCN5A, TERT, CXADR, SLC26A4,
FGF4, TOMM7, TLR9, FASLG, EIF3A, HLA-DQA1, MIF4GD, TOP1, HLA-DQB2, TF, PARP1, KNG1, AXIN1, MME, GTPBP3, BDH2, PIM2, GLO1, LPL, PA2G4, NPPA, SLC46A1, PDCD4, CBS, CHRNA5,
BNIP3, PIN1, CRP, UMPS, HSP90B1, SREBF1, DCC, AZF1, AADAC, MSMB, SOX2, MKI67, CSNK1E, KRT20, RAP1A, IL13, PON1, LEP, HTR2A, ATXN3, ADRB3, PAX6, PCSK9, CYP1A1, PIK3CA,
SCAP, PELP1, TET2, SPIDR, ARNT, IL1A, AGTR1, DHX58, FGB, MSLN, FOCAD, MGAT5B, ANO2, PTH1R, PRDX4, HOXA9, POLL, F3, ENG, CD4, CXCR2, FGFR1, FABP1, SPATA22, ERBB4,
MPO, SLC25A14, GRIK2, TCERG1, ADH4, BCL2L14, DNASE1L1, AGER, VTCN1, SLC12A1, CYP21A2, PRNP, TNNT2, APOB, COMP, SPRED1, CHRM2, PXN, SMARCA5, CALCA, APOE, KRIT1, KRT7, CKM, AR,
PRKAA1, SET, ITLN1, ERCC2, THY1, HTT, H19, CXCL8, ITK, YAP1, RAB4A, CYP2C9, CYP2C8, GABRA1, TEK, MIR215, FYN, SGK1, WIF1, SLC28A3, TOP1MT, DMD, IGF2, FCER1A, HMOX1,
E2F1, MEF2D, PNP, TNNC1, LPIN1, BAX, RNF8, GAA, CRHR2, XRCC1, ROS1, CTLA4, PTCH1, PTGES, SELE, GOLGA2, MTRR, ESR1, E2F3, SLC25A13, TSPAN1, IRF1, NOX1, ZNF148, BMI1,
LSAMP, PRLR, TMPO, DLL1, NDRG1, TGFBR1, TSN, BCL2L1, S100A4, INPPL1, FLNA, USP14, HOTAIR, ASNS, HIRA, MIR192, CAMK2A, HTRA2, HLA-DRB1, HLCS, ATF1, MMP9, ETS2, ADH1B, MMP1,
CARD10, COQ4, CLCNKA, TAS2R43, AFP, KCNJ11, KCNQ1, JUNB, NPHS2, BRCA2, ADAMTS4, CCR5, RHO, NAGS, PPARD, CDC73, ERO1A, MIR125B1, KCNMB1, FMR1, COMT, IL2RB, PLIN1, TLCD3A, VCAN,
ADD1, ADRA2A, SNCA, DRD2, SLC22A16, IDH1, SNCG, IFNB1, CLCN7, ICAM1, IL1B, H2AZ1, APOH, BSG, TNFRSF1A, HMGA2, CTNNB1, PROM1, RRM1, HLA-DQB1, CA2, IL10, COL1A2, LDHB, VEGFC,
CD86, CTTN, ACAN, MAP2K4, LYZ, KLRK1, SLC22A1, NMD3, VEGFD, MTNR1B, RETN, KCNE1, LMO4, ZAP70, KCNJ2, IL33R, GSTT1, GLTP, NAT2, ERBB3, ERN1, THBS1, DHRS4, FGFR3, LDLR,
CCND1, IL5, IGH, TLR2, HLA-G, INSR, ABCA1, PCNA, CA9, KAT5, F2
